GDNF RET signaling axis
Homo sapiens, Harmonizome dataset WikiPathways Pathways 2024

Link: https://www.wikipathways.org/pathways/WP4830.html
Set type: pathway
Association: protein-pathway associations from curated pathways
Measurement: association by literature curation

Genes (30):
- AGTR2 (angiotensin II receptor type 2)
- ALDH1A2 (aldehyde dehydrogenase 1 family member A2)
- BMP4 (bone morphogenetic protein 4)
- CTNNB1 (catenin beta 1)
- EYA1 (EYA transcriptional coactivator and phosphatase 1)
- FAT4 (FAT atypical cadherin 4)
- FOXC1 (forkhead box C1)
- FOXC2 (forkhead box C2)
- GATA3 (GATA binding protein 3)
- GDNF (glial cell derived neurotrophic factor)
- GFRA1 (GDNF family receptor alpha 1)
- GLI3 (GLI family zinc finger 3)
- GREM1 (gremlin 1, DAN family BMP antagonist)
- HNF1B (HNF1 homeobox B)
- HOXA11 (homeobox A11)
- HOXC11 (homeobox C11)
- HOXD11 (homeobox D11)
- IFT25 (intraflagellar transport 25)
- IFT27 (intraflagellar transport 27)
- LHX1 (LIM homeobox 1)
- PAX2 (paired box 2)
- RET (ret proto-oncogene)
- ROBO2 (roundabout guidance receptor 2)
- SALL1 (spalt like transcription factor 1)
- SIX2 (SIX homeobox 2)
- SLIT2 (slit guidance ligand 2)
- SOX11 (SRY-box transcription factor 11)
- SOX17 (SRY-box transcription factor 17)
- SPRY1 (sprouty RTK signaling antagonist 1)
- WT1 (WT1 transcription factor)
